GO term: positive regulation of telomeric D-loop disassembly
Species: Mus musculus
Database: Gene Ontology annotations
Description: Any process that activates or increases the frequency, rate or extent of telomeric D-loop disassembly.
Identifier: GO:1905840
Synonyms: up regulation of telomeric D-loop disassembly; up-regulation of telomeric D-loop disassembly; upregulation of telomeric D-loop disassembly
Parent terms: is a positive regulation of telomeric loop disassembly; is a regulation of telomeric D-loop disassembly
Regulates: positively regulates telomeric D-loop disassembly
Aspect: biological process
Evidence codes: ISO sequence orthology

Genes annotated directly (2):
- Pot1a (protection of telomeres 1A): involved in, ISO
- Pot1b (protection of telomeres 1B): involved in, ISO
